Organism: Candida tropicalis MYA-3404
Source: Gene Ontology annotations
Aspect: biological process
Evidence codes: IEA electronic annotation

Genes annotated directly: acts upstream of or within, IEA (7):
GCN4 RGT1 GLN3 RBF1 PHO4 BRF1 TFG1

Further genes annotated to more specific terms (68):
- GAT1 (Gat1p)
- TOR1 (phosphatidylinositol kinase-related protein kinase)
- SFU1 (Sfu1p)
- FLO8 (Flo8p)
- SWI6 (transcriptional regulator)
- AHR1 (Zn(II)2Cys6 transcription factor AHR1)
- NDT80 (transcription factor)
- REP1 (Rep1p)
- CPH2 (Cph2p)
- SET1 (histone methyltransferase)
- CTRG_03606 (uncharacterized protein)
- ZCF25 (Zcf25p)
- HAC1 (transcription factor)
- INO2 (Ino2p)
- EFH1 (KilA-N domain-containing transcriptional regulator EFH1)
- CTRG_05299 (uncharacterized protein)
- RPN4 (stress-regulated transcription factor)
- ZCF21 (Zcf21p)
- BCR1 (transcription factor BCR1)
- STP1 (Stp1p)
- TBF1 (Tbf1p)
- GLE1 (nucleoporin)
- RTG1 (Rtg1p)
- SWI4 (SBF complex DNA-binding subunit)
- UPC2 (Upc2p)
- LYS144 (Lys144p)
- STP2 (Stp2p)
- GRF10 (Grf10p)
- SWI1 (Swi1p)
- GCN5 (histone acetyltransferase)
- HST7 (mitogen-activated protein kinase kinase)
- SFP1 (zinc-coordinating transcription factor)
- CTF1 (Ctf1p)
- MCM1 (transcription factor)
- TEC1 (transcription factor TEC1)
- AFT2 (Aft2p)
- CRZ1 (DNA-binding transcription factor)
- CTRG_06067 (transcription elongation factor)
- CPH1 (homeodomain family transcription factor)
- PDC2 (Pdc2p)
- TYE7 (regulatory transcription factor TYE7)
- WOR1 (transcription factor WOR1)
- ACE2 (DNA-binding transcription factor)
- ASG1 (Asg1p)
- MRR1 (Mrr1p)
- LYS14 (Lys14p)
- YBP1 (Ybp1p)
- BAS1 (Myb-related transcription factor BAS1)
- CTA26 (Cta26p)
- ZCF20 (Zcf20p)
- MET4 (Met4p)
- MAC1 (Mac1p)
- CTA8 (stress-responsive transcription factor)
- CTA4 (oleate-activated transcription factor)
- GPX3 (Gpx3p)
- SFL2 (Sfl2p)
- GAL4 (galactose-responsive transcription factor)
- MBP1 (transcription factor)
- PUT3 (Put3p)
- CTRG_03210 (uncharacterized protein)
- ASH1 (DNA-binding transcription repressor)
- SNF5 (Snf5p)
- HMO1 (Hmo1p)
- FHL1 (Fhl1p)
- RTG3 (Rtg3p)
- HMS1 (Hms1p)
- MSS11 (Mss11p)
- CDC5 (polo kinase)

GO term: positive regulation of DNA-templated transcription
Any process that activates or increases the frequency, rate or extent of cellular DNA-templated transcription.
Identifier: GO:0045893
Synonyms: positive regulation of cellular transcription, DNA-dependent; positive regulation of transcription, DNA-dependent; positive regulation of transcription, DNA-templated; up regulation of transcription, DNA-dependent; up-regulation of transcription, DNA-dependent; upregulation of transcription, DNA-dependent
Parent terms: is a regulation of DNA-templated transcription; is a positive regulation of RNA biosynthetic process
Regulates: positively regulates DNA-templated transcription
Child terms with annotated genes: positive regulation of DNA-templated transcription, elongation (1); positive regulation of mating-type specific transcription, DNA-templated (1); positive regulation of transcription by RNA polymerase II (67); carbon catabolite activation of transcription (6)
